# NLRX1

Organism: Homo sapiens
Source: Enrichr library BioPlex 2017
Set type: proteins that physically interact with the named protein or belong to its complex
Resource: http://bioplex.hms.harvard.edu/

Genes (12):
BSG, CD79B, CLEC2D, CREB3, HERC4, HSPA8, IL1R2, LPAR4, NLGN3, PCDHGB1, PVR, VSIG1
